decreased renal glomerular filtration rate
Rattus norvegicus, Rat Genome Database, Mammalian Phenotype annotations

less than the normal volume of water filtered out of the plasma through glomerular capillary walls into the Bowman's capsule per unit time

Identifier: MP:0005528
Synonyms: decreased GFR; decreased kidney glomerular filtration rate; reduced kidney glomerular filtration rate; reduced renal glomerular filtration rate
Parent terms: is a abnormal renal glomerular filtration rate

Genes whose perturbation gives this phenotype (3):
- Lepr (leptin receptor): PMID:10901178
- Nr4a1 (nuclear receptor subfamily 4, group A, member 1): PMID:24722447
- Kcnj16 (potassium inwardly-rectifying channel, subfamily J, member 16): PMID:28931751
